succinate dehydrogenase (quinone) activity
Homo sapiens, Gene Ontology annotations

Catalysis of the reaction: a quinone + succinate = a quinol + fumarate.

Identifier: GO:0008177
Parent terms: is a succinate dehydrogenase activity; is a oxidoreductase activity, acting on the CH-CH group of donors, quinone or related compound as acceptor
Aspect: molecular function
Evidence codes: IBA biological aspect of ancestor; IEA electronic annotation; IMP mutant phenotype; NAS non-traceable author statement

Genes annotated directly (4):
- SDHA (succinate dehydrogenase complex flavoprotein subunit A): contributes to, IMP PMID:24781757; IMP PMID:7550341; IBA; IEA | enables, IEA
- SDHB (succinate dehydrogenase complex iron sulfur subunit B): contributes to, IEA | enables, IMP PMID:26925370; IMP PMID:27604842; IEA
- SDHC (succinate dehydrogenase complex subunit C): contributes to, IEA
- SDHD (succinate dehydrogenase complex subunit D): contributes to, IEA

Complexes and other annotated entities (1):
- Mitochondrial respiratory chain complex II: enables, NAS PMID:30030361
